Set: PMC7565951 F2
Species: Homo sapiens
Database: Enrichr library PFOCR Pathways 2023
Study: PMC7565951
Set type: genes read from a pathway figure of a published paper
Resource: https://pfocr.wikipathways.org/

Genes (9):
IRF3, IRF5, IRF7, MAVS, TBK1, TRAF3, TRIM25, TRIM44, USP15
